Organism: Xenopus tropicalis
Source: Alliance of Genome Resources disease annotations
Evidence codes: IEA electronic annotation

Associated genes (1):
- pepd (peptidase D): implicated via orthology, IEA based on PEPD (Hsa)

Disease: prolidase deficiency
An amino acid metabolic disorder characterized by massive imidodipeptiduria, chronic and slowly healing ulcerations, recurrent infections, dysmorphic facial features, variable cognitive impairment, splenomegaly, and lack of or reduced prolidase activity that has material basis in homozygous or compound heterozygous mutation in the PEPD gene on chromosome 19q13.11.
Identifier: DOID:0111540
Synonyms: hyperimidodipeptiduria; hyperimidodipeptidurias; imidodipeptidase deficiency; peptidase deficiency; prolidase deficiencies
Parent terms: is a autosomal recessive disease; is a Skin Abnormalities; is a Genetic Skin Diseases; is a Multiple Abnormalities; is a amino acid metabolic disorder
